# GO0051205 protein insertion into membrane

Organism: Homo sapiens
Source: miEAA, miRWalk GO mature

microRNAs (23):
- hsa-miR-128-3p
- hsa-miR-542-5p
- hsa-miR-30a-5p
- hsa-miR-7-5p
- hsa-miR-21-5p
- hsa-miR-93-3p
- hsa-let-7b-5p
- hsa-miR-155-5p
- hsa-miR-215-5p
- hsa-miR-16-5p
- hsa-miR-1-3p
- hsa-miR-100-5p
- hsa-miR-671-5p
- hsa-let-7a-5p
- hsa-miR-27a-3p
- hsa-miR-26b-5p
- hsa-miR-98-5p
- hsa-miR-192-5p
- hsa-miR-335-5p
- hsa-miR-301b-3p
- hsa-miR-146a-5p
- hsa-miR-133b
- hsa-miR-133a-3p
